Organism: Macaca mulatta
Source: singleCellBase
Tissue: NA

Markers, PMID 33198269 (5):
CD3D, CD3G, GZMA, GZMB, NKG7

Cell type: Lymphocyte cells, NA
Subtypes: Cytotoxic T lymphocytes (CTLS) and natural killer (NK) cells
Papers: Methamphetamine Increases the Proportion of SIV-Infected Microglia/Macrophages, Alters Metabolic Pathways, and Elevates Cell Death Pathways:A Single-Cell Analysis
